# DNA recombination (GO:0006310)

Organism: Saccharomyces cerevisiae
Source: YeastEnrichr library GO Biological Process 2018
Set type: genes annotated to a Gene Ontology biological process

Genes (59):
RAD1, CSM2, RAD10, PDS1, EXO1, ARP8, SMC5, MSH2, MHR1, RFA1, IRC5, SNF2, MMS22, SCEI, NUC1, DIN7, IRC15, SHU2, AI4, MPH1, SHU1, MEC1, IRC8, MGM101, NMD2,
PSY3, AI2, RFA3, THO2, FOB1, SOH1, MMS1, CDC9, PIF1, RPS16B, DDC1, RFA2, DMC1, HPR1, MSH3, POL2, IRC19, IRC4, RAD51, NAM7, RAD57, CGI121, UPF3, RDH54, DPB11,
MGS1, SGS1, MFT1, SMC6, RAD52, EBS1, THP2, DOT1, RAD59
